PSMA5
Homo sapiens, miEAA, NPInter mature

microRNAs (37):
hsa-miR-100-5p, hsa-miR-10a-3p, hsa-miR-10b-3p, hsa-miR-1185-5p, hsa-miR-1224-3p, hsa-miR-140-3p, hsa-miR-145-3p, hsa-miR-146a-3p, hsa-miR-146b-3p, hsa-miR-148a-3p, hsa-miR-148b-3p, hsa-miR-151a-3p, hsa-miR-1912-3p, hsa-miR-199a-5p, hsa-miR-199b-5p, hsa-miR-200b-5p, hsa-miR-200c-3p, hsa-miR-219a-2-3p, hsa-miR-300, hsa-miR-3123, hsa-miR-3168, hsa-miR-3180-3p, hsa-miR-374c-5p, hsa-miR-381-3p, hsa-miR-383-5p,
hsa-miR-4277, hsa-miR-429, hsa-miR-4303, hsa-miR-486-3p, hsa-miR-520a-3p, hsa-miR-525-3p, hsa-miR-541-3p, hsa-miR-544b, hsa-miR-548e-3p, hsa-miR-548f-3p, hsa-miR-580-3p, hsa-miR-655-3p
